Set: PC14
Species: Homo sapiens
Database: Harmonizome dataset CCLE Cell Line Gene Expression Profiles
Set type: cell line
Association: gene-cell line associations by differential expression of gene across cell lines
Measurement: gene expression by microarray

High expression (148):
IFT43, RABL6, GSTZ1, DLST, AHSA1, WDR20, CAPN12, DTYMK, MYH16, DNAL4, SOX15, CCDC24, ENDOV, FCF1, HSP90AA1, COA8, PEX11G, KLF8, DNAJC21, IFT54, HYDIN, TRIM29, MBOAT7, ACSL3, POMT2,
TSNARE1, UTS2, KLK7, TMEM53, PIERCE1, SNW1, UBE2F, SESTD1, BOK, PADI4, TPRXL, MRPS15, EIF2B2, TEX36, IFT25, ADCK1, TMEM184B, COQ4, AKAP14, CDC42BPB, EPHX3, CMBL, UBQLN2, SULT1A2, PIR,
MAL, LOC100506272, OSBPL9, MNT, ZNF575, ACYP2, G6PD, NMB, NLRP2, LRRFIP1, TMEM125, ISCA2, CALHM3, IQSEC2, SHISA9, NCKAP1, JDP2, GDE1, CAMK2G, MTARC1, CSTPP1, ZFYVE21, RHBDL2, GCLM, ADK,
ZDHHC9, UTP14A, PGLS, TGM6, ESX1, HOXA-AS2, TOB2, ZNF628, AFAP1-AS1, SRR, CWC22, KLK5, ELOB, COX4I2, MKNK1, RXRA, CNOT12, LRRC23, KNOP1, KLK6, SLC51A, KCTD21, PTPN2, HRG, NPC2,
S100A5, ASCC1, SLC12A7, YLPM1, CALB2, CLDN9, FBXO27, NCF2, EXOC3, SWI5, GOLGA2, TMEM17, HAT1, PNPLA3, NCCRP1, TSEN34, PPP2R5C, USP40, ANAPC16, GALR2, NSDHL, EMD, KIAA0319, CYB5D2, DDX47,
LINC02901, UBE2D1, A2ML1, MAB21L4, VGLL1, TKT, KRT13, WDR31, ALDH3A1, TMIE, NR0B1, BRIX1, SUFU, HDLBP, FBRS, LOC100507291, PRKRA, HEBP1, TIMP4, FER1L4, FCHO1, CFAP54, D2HGDH

Low expression (162):
UBE2M, CYB5B, PPP4R3A, SEL1L, RPGR, ZSCAN22, ZNF251, BCOR, MZF1, DYNLT2B, SETD3, NDUFB1, C10orf88, DDX24, LZTR1, TINF2, NAT9, RPRD1A, ZMAT1, TMPRSS12, ATXN3, ZC3H14, TERF2, ATP7B, CCNK,
KIDINS220, FEM1A, WARS1, SLF2, ACTR1A, ATG2B, C12orf75, UPP2, CLCN5, WFDC9, TMEM108, GRIPAP1, STAT5B, CYP2B7P, LOC253573, NLRC4, SFXN2, TMPRSS15, LRRC37B, METTL14, ZNF143, TRIM37, CIRBP, PRKAB2, DDT,
LOC401463, GALP, CPSF2, SYNJ1, ORMDL1, NFX1, PXK, RIMS1, ZFYVE1, DYNLT3, WAPL, PCDHB6, YY1, STT3A, GPC5, C11orf58, IKZF3, SOX30, MSI2, SLC35D1, COPS5, ZBED5, EIF4G2, FNTA, GOSR2,
TERF1, UBR7, FAS-AS1, TRAM1, PDCD11, HOXD11, NR2E1, USP32, SHOC2, SMARCAD1, NHLRC2, PAPSS1, PRSS35, OSGEPL1, GLI1, TDP1, ARL15, CYTIP, FN3K, RAPGEF4, SRP54, ADGRG7, AMER1, CNST, ALDH18A1,
CXorf65, MCM3AP, USP15, CNEP1R1, SLC25A28, PIGN, FREM3, SDR39U1, STK32B, TERF2IP, OLAH, PRLR, YTHDF3, MARCHF7, IL21, SACS, OR1J2, TXNDC15, MEX3B, FLJ16779, VRK1, GANC, KRTAP4-8, COL6A6, PPP3R1,
HTRA2, RFX4, ERVFRD-1, ENPP2, MID1IP1, UNC13B, RAB2B, IFNA1, EVI2A, ANO2, HFM1, POGZ, CAMSAP1, FOXD3, METTL3, SLC25A29, TAS1R2, THAP1, DDX3X, GRIA4, KLF13, XPR1, ZNF641, TRIP11, EWSR1,
TBP, GSKIP, DPP10, HAND2, TTC5, NEK3, CHL1, MIR17HG, TPH1, NDUFB8, FAN1, DCUN1D4
